Organism: Homo sapiens
Source: Human Phenotype Ontology gene annotations

Genes with this phenotype in their diseases (7):
- ALDH18A1 (aldehyde dehydrogenase 18 family member A1): Autosomal dominant cutis laxa (ORPHA:90348, very frequent)
- TUBB (tubulin beta class I): Multiple benign circumferential skin creases on limbs (ORPHA:2505, very frequent)
- MAPRE2 (microtubule associated protein RP/EB family member 2): Multiple benign circumferential skin creases on limbs (ORPHA:2505, very frequent)
- PTBP1 (polypyrimidine tract binding protein 1): STAD syndrome (OMIM:621495, 1/1)
- GGCX (gamma-glutamyl carboxylase): Pseudoxanthoma elasticum-like skin manifestations with retinitis pigmentosa (ORPHA:436274, very frequent); body skin hyperlaxity due to vitamin K-dependent coagulation factor deficiency (OMIM:610842, 6/6)
- FBLN5 (fibulin 5): Autosomal dominant cutis laxa (ORPHA:90348, very frequent)
- ELN (elastin): Autosomal dominant cutis laxa (ORPHA:90348, very frequent)

Phenotype: Increased number of skin folds
Identifier: HP:0007522
Parent terms: is a Abnormally lax or hyperextensible skin
